Organism: Homo sapiens
Source: Harmonizome dataset GO Biological Process Annotations 2025
Set type: biological process
Association: gene-biological process associations from curated gene annotations
Measurement: association by literature curation

Genes (60):
- PLCB1 (phospholipase C beta 1)
- YEATS2 (YEATS domain containing 2)
- UTP25 (UTP25 small subunit processome component)
- SGF29 (SAGA complex associated factor 29)
- INO80 (INO80 complex ATPase subunit)
- TRIP12 (thyroid hormone receptor interactor 12)
- PHLDB1 (pleckstrin homology like domain family B member 1)
- OTX2 (orthodenticle homeobox 2)
- KAT2B (lysine acetyltransferase 2B)
- ZBED3 (zinc finger BED-type containing 3)
- WDR5 (WD repeat domain 5)
- KAT2A (lysine acetyltransferase 2A)
- INSR (insulin receptor)
- LHX1 (LIM homeobox 1)
- CRB2 (crumbs cell polarity complex component 2)
- POGLUT1 (protein O-glucosyltransferase 1)
- INO80D (INO80 complex subunit D)
- KAT14 (lysine acetyltransferase 14)
- UCHL5 (ubiquitin C-terminal hydrolase L5)
- RUVBL1 (RuvB like AAA ATPase 1)
- TFPT (TCF3 fusion partner)
- PHLDB2 (pleckstrin homology like domain family B member 2)
- ACTL6A (actin like 6A)
- RPS6KA6 (ribosomal protein S6 kinase A6)
- KHDC3L (KH domain containing 3 like, subcortical maternal complex member)
- NR2C2 (nuclear receptor subfamily 2 group C member 2)
- DHX36 (DEAH-box helicase 36)
- ACTR5 (actin related protein 5)
- BAG6 (BAG cochaperone 6)
- FOXA2 (forkhead box A2)
- TADA3 (transcriptional adaptor 3)
- WDPCP (WD repeat containing planar cell polarity effector)
- DAG1 (dystroglycan 1)
- EHMT1 (euchromatic histone lysine methyltransferase 1)
- MCRS1 (microspherule protein 1)
- NFRKB (nuclear factor related to kappaB binding protein)
- CDK1 (cyclin dependent kinase 1)
- RBM19 (RNA binding motif protein 19)
- INO80E (INO80 complex subunit E)
- INO80C (INO80 complex subunit C)
- NIPBL (NIPBL cohesin loading factor)
- RUVBL2 (RuvB like AAA ATPase 2)
- RAB14 (RAB14, member RAS oncogene family)
- NLRP5 (NLR family pyrin domain containing 5)
- INO80B (INO80 complex subunit B)
- ZZZ3 (zinc finger ZZ-type containing 3)
- VPS72 (vacuolar protein sorting 72 homolog)
- ACTR8 (actin related protein 8)
- TADA2A (transcriptional adaptor 2A)
- MBIP (MAP3K12 binding inhibitory protein 1)
- RACGAP1 (Rac GTPase activating protein 1)
- TLE6 (TLE family member 6, subcortical maternal complex member)
- B4GALT5 (beta-1,4-galactosyltransferase 5)
- CLASP2 (cytoplasmic linker associated protein 2)
- CLASP1 (cytoplasmic linker associated protein 1)
- YY1 (YY1 transcription factor)
- SEPTIN7 (septin 7)
- DR1 (down-regulator of transcription 1)
- SOX17 (SRY-box transcription factor 17)
- CCSAP (centriole, cilia and spindle associated protein)

Set: regulation of embryonic development
Any process that modulates the frequency, rate or extent of embryonic development. (Gene Ontology, GO_0045995)
Link: http://amigo.geneontology.org/amigo/term/GO:0045995
